# RHEIN

Organism: Homo sapiens
Source: DGIdb

Targets (22):
- BAZ2B (bromodomain adjacent to zinc finger domain 2B): DTC
- MAPT (microtubule associated protein tau): DTC
- EHMT2 (euchromatic histone lysine methyltransferase 2): DTC
- POLI (DNA polymerase iota): DTC
- ALOX15 (arachidonate 15-lipoxygenase): DTC
- FEN1 (flap structure-specific endonuclease 1): DTC
- HSP90AB1 (heat shock protein 90 alpha family class B member 1): DTC
- RECQL (RecQ like helicase): DTC
- KDM4E (lysine demethylase 4E): DTC
- WRN (WRN RecQ like helicase): DTC
- HSP90AA1 (heat shock protein 90 alpha family class A member 1): DTC
- RORC (RAR related orphan receptor C): DTC
- POLB (DNA polymerase beta): DTC
- APEX1 (apurinic/apyrimidinic endodeoxyribonuclease 1): DTC
- KDM4A (lysine demethylase 4A): DTC
- BLM (BLM RecQ like helicase): DTC
- HSD17B10 (hydroxysteroid 17-beta dehydrogenase 10): DTC
- POLK (DNA polymerase kappa): DTC
- POLH (DNA polymerase eta): DTC
- PTPN7 (protein tyrosine phosphatase non-receptor type 7): DTC
- NFE2L2 (NFE2 like bZIP transcription factor 2): DTC
- GLS (glutaminase): DTC
